Organism: Saccharomyces cerevisiae S288C
Source: Alliance of Genome Resources disease annotations
Evidence codes: IEA electronic annotation

Associated genes (1):
- GPI13 (mannose-ethanolamine phosphotransferase GPI13): implicated via orthology, IEA based on PIGO (Hsa)

Disease: hyperphosphatasia with impaired intellectual development syndrome 2
A hyperphosphatasia with impaired intellectual development syndrome that has material basis in compound heterozygous mutation in the PIGO gene on chromosome 9p13.
Identifier: DOID:0070434
Synonyms: GLYCOSYLPHOSPHATIDYLINOSITOL BIOSYNTHESIS DEFECT 6; GPIBD6; HPMRS2; HYPERPHOSPHATASIA WITH INTELLECTUAL DISABILITY SYNDROME 2; Hyperphosphatasia with Mental Retardation Syndrome 2; PIGO-RELATED CONDITION
Parent terms: is a hyperphosphatasia with impaired intellectual development syndrome
